GO term: nuclear receptor-mediated mineralocorticoid signaling pathway
Species: Mus musculus
Database: Gene Ontology annotations
Description: A nuclear receptor-mediated signaling pathway initiated by a mineralocorticoid binding to an intracellular receptor of the nuclear receptor protein family, and ending with regulation of a downstream cellular process, e.g. transcription.
Identifier: GO:0031959
Synonyms: intracellular mineralocorticoid receptor signaling pathway
Parent terms: is a nuclear receptor-mediated corticosteroid signaling pathway
Aspect: biological process
Evidence codes: IEA electronic annotation; ISO sequence orthology; ISS sequence or structural similarity

Genes annotated directly (1):
- Jak2 (Janus kinase 2): involved in, ISS; ISO; IEA
